Compound: PD232107
Species: Homo sapiens
Database: Probes & Drugs

Targets (8):
- AMPC: biochemical pActivity 4.95
- CYP2C19 (cytochrome P450 family 2 subfamily C member 19): biochemical pActivity 4.7
- CYP2C9 (cytochrome P450 family 2 subfamily C member 9): biochemical pActivity 6.1
- IMPA1 (inositol monophosphatase 1): biochemical pActivity 4.6
- KMT2A (lysine methyltransferase 2A): biochemical pActivity 5.65
- MEN1 (menin 1): biochemical pActivity 5.65
- NPSR1 (neuropeptide S receptor 1): biochemical pActivity 4.9
- RXFP1 (relaxin family peptide receptor 1): biochemical pActivity 5.2
